Pathway: Krabbe Disease
Species: Mus musculus
Database: PathWhiz, Enrichment Map gene sets
Identifier: PW000502
Note: members projected from human orthologs

Genes (23):
Acer1, Acer3, Arsa, B4galt6, Cerk, Degs2, Enpp7, Gal3st1, Galc, Gba1, Gla, Glb1, Kdsr, Neu3, Plpp1, Sgms1, Sgpl1, Sgpp2, Sphk2, Sptlc1, Sptlc2, Ugcg, Ugt8a
